Set: Estrone
Species: Homo sapiens
Database: Enrichr library MAGMA Drugs and Diseases
Set type: genes mapped to variants associated with a trait
Resource: https://github.com/nybell/drugsets/tree/main/DATA/GENESETS

Genes (9):
- ESR1 (estrogen receptor 1)
- ESR2 (estrogen receptor 2)
- STS (steroid sulfatase)
- AKR1C1 (aldo-keto reductase family 1 member C1)
- UGT1A5 (UDP glucuronosyltransferase family 1 member A5)
- MYC (MYC proto-oncogene, bHLH transcription factor)
- TARDBP (TAR DNA binding protein)
- AR (androgen receptor)
- PIK3CG (phosphatidylinositol-4,5-bisphosphate 3-kinase catalytic subunit gamma)
